Compounds and their targets, DrugCentral
Organism: Ureaplasma parvum serovar 3 (strain ATCC 700970)

zidovudine: Thymidine kinase (tdk; pIC50 4.9; kinase)
